microRNA set: early endosome (GO:0005769)
Species: Rattus norvegicus
Database: miEAA, GO Annotations indirect mature

microRNAs (7):
rno-miR-1-3p, rno-miR-133a-3p, rno-miR-141-3p, rno-miR-195-5p, rno-miR-290, rno-miR-30a-5p, rno-miR-30e-5p
